hemoglobin complex
Bos taurus, Gene Ontology annotations

An iron-containing, oxygen carrying complex. In vertebrates it is made up of two pairs of associated globin polypeptide chains, each chain carrying a noncovalently bound heme prosthetic group.

Identifier: GO:0005833
Synonyms: haemoglobin complex
Parent terms: is a protein-containing complex; part of cytosol
Aspect: cellular component
Evidence codes: IBA biological aspect of ancestor; IEA electronic annotation

Genes annotated directly (3):
- HBA1 (hemoglobin, alpha 1): part of, IEA
- HBQ1 (hemoglobin, theta 1): part of, IEA
- LOC528470 (hemoglobin subunit beta-like): part of, IEA

Genes annotated directly: part of, IEA; IBA (10):
E1BAP8, HBA, HBB, HBE1, HBE2, HBE4, HBG, HBM, HBZ, LOC107131172
